Skin Abnormalities
Homo sapiens, DisGeNET, curated associations

UMLS: C0037268
Class: Congenital Abnormality

Associated genes (13):
- ERCC2 (ERCC excision repair 2, TFIIH core complex helicase subunit): score 0.31; CTD; 1 papers
- FGFR2 (fibroblast growth factor receptor 2): score 0.31; CTD; 1 papers
- AP1B1 (adaptor related protein complex 1 subunit beta 1): score 0.30; GENOMICS_ENGLAND; 1 papers
- APAF1 (apoptotic peptidase activating factor 1): score 0.30; CTD; 1 papers
- CHUK (component of inhibitor of nuclear factor kappa B kinase complex): score 0.30; CTD; 3 papers
- FDFT1 (farnesyl-diphosphate farnesyltransferase 1): score 0.30; GENOMICS_ENGLAND; 1 papers
- IRF6 (interferon regulatory factor 6): score 0.30; CTD; 1 papers
- LSS (lanosterol synthase): score 0.30; GENOMICS_ENGLAND; 1 papers
- SOD2 (superoxide dismutase 2): score 0.30; CTD; 1 papers
- SUPV3L1 (Suv3 like RNA helicase): score 0.30; CTD; 1 papers
- TP63 (tumor protein p63): score 0.30; CTD; 1 papers
- ZNF469 (zinc finger protein 469): score 0.30; CTD; 1 papers
- GORAB (golgin, RAB6 interacting): score 0.30; CTD; 1 papers
